Organism: Gallus gallus
Source: Gene Ontology annotations
Aspect: biological process
Evidence codes: IBA biological aspect of ancestor; IEA electronic annotation

Genes annotated directly (5):
- SEC62 (SEC62 homolog, preprotein translocation factor): involved in, IBA
- SEC63 (SEC63 homolog, protein translocation regulator): involved in, IEA
- HSPA5 (heat shock 70kDa protein 5 (glucose-regulated protein, 78kDa)): involved in, IEA
- SEC61A1 (Sec61 translocon alpha 1 subunit): involved in, IBA; IEA
- SEC61A2 (Sec61 translocon alpha 2 subunit): involved in, IBA

GO term: post-translational protein targeting to membrane, translocation
The process in which a protein translocates through the ER membrane posttranslationally.
Identifier: GO:0031204
Synonyms: posttranslational protein membrane targeting, translocation; posttranslational protein targeting to membrane, translocation; protein translocation during posttranslational protein targeting to membrane
Parent terms: is a intracellular protein transmembrane transport; part of post-translational protein targeting to endoplasmic reticulum membrane
